# diabetic ketoacidosis

Organism: Caenorhabditis elegans
Source: Alliance of Genome Resources disease annotations
Evidence codes: IEA electronic annotation

A metabolic acidosis that is characterized by the shift of acid-base status of the body toward the acid side accompanied by the accumulation of ketone bodies in body tissues and fluids, resulting from uncontrolled diabetes mellitus.

Associated genes (2):
- vab-3 (Paired box protein 6 homolog): implicated via orthology, IEA based on PAX4 (Hsa)
- srp-8 (Serpin domain-containing protein): marker via orthology, IEA based on SERPINA7 (Hsa)

Identifier: DOID:1837
Synonyms: diabetic acidosis; diabetic ketoacidoses; diabetic ketoses; diabetic ketosis; ketosis-prone diabetes mellitus; KPD
Parent terms: is a metabolic acidosis; is a Diabetes Complications; is a Ketosis
